Organism: Sus scrofa
Source: miEAA, miRBase Seed family mature

microRNAs (1):
- ssc-miR-486

microRNA set: CCUGUAC
